Organism: Homo sapiens
Source: ChEA3 tissue library, upper GI
Content: genes co-expressed with the factor in samples of this tissue

Co-expressed genes (300):
RP11-521A24.1, PLCG2, IFNK, NANOGP5, OSTCP8, CHCHD4P5, RIMBP3C, RP1-37M3.8, AP004289.2, AC096921.2, PCDHGA4, AC073850.6, AC109631.1, PLLP, GS1-165B14.2, MACF1, ASH1L, KMT2C, RP11-351O1.4, TAS2R31, GPR52, DST, WDFY3, CTB-78O21.1, PCDHGB3,
PRDX3P4, MTRNR2L8, AC121251.1, PPEF2, H4C4, HUWE1, DDX17, RP11-345I18.4, RP11-835E18.4, HELZ, TAS2R3, RP11-174F8.1, TAS2R19, RP5-1049G16.4, SHLD2P2, SMG1, CEP192, RP11-537E18.1, SNRPGP18, RP11-177N22.2, MTRNR2L6, DUTP7, GJA1P1, RNF138P1, UBR4,
FAT3, ARHGEF12, SMG1P3, HECTD1, VPS13D, TAS2R20, AC006994.1, HERC1, RP11-311B14.1, RP11-445J14.1, BLTP1, OGT, RP11-712B9.6, BMP2KL, SYNE1, USP34, SPTBN1, AC003989.4, LRBA, SYNE2, AC124914.3, IL6ST, BIRC6, RP4-593M8.1, RP11-430C7.2,
MAN2A1, SACS, RNF133, HECTD4, HMGB3P32, RP11-1236K1.8, ATP6V1G1P4, FAT1, EIF4B, RAB11FIP1P1, SAMM50P1, USP9X, H3C2, MED13, HINT2P1, ATM, H1-4, RP11-193I22.2, RP11-474L11.5, TAS2R15P, TNRC18P1, RP11-797J4.1, RP11-829H16.5, AHNAK, FREM2,
IL5, GUSBP9, MAPK6P3, SPTAN1, AC003080.4, SETD2, ACER2, RP1-224A6.8, QRSL1P3, TMEM14EP, RP11-631M6.3, RP11-677M14.6, PIGFP2, CTD-2540L5.9, RP11-575G13.2, AC019070.1, POSTN, TRAPPC9, VPS13B, RP11-346E8.1, LNPEP, ITGA1, RP11-484D2.3, RP11-73M18.11, CTB-133G6.1,
UTRN, EDDM3CP, RALGAPA2, TAS2R5, RP4-597J3.1, CPD, PCDHGA11, H4C6, MTND4P14, HIPK3, PHB1P6, PANK3, H1-5, RP11-648L3.1, KNOP1P2, LAMC1, VPS13C, TXNIP, HNRNPA3P3, ZNF460, B4GALNT2, AC024067.1, POU5F1P4, PIK3C2G, PHACTR2P1,
EGR3, ZNF33BP1, RP11-400G3.5, RP11-225N10.3, SLMAP, UBQLN3, NDUFB5P2, RP11-556O9.4, SF3B1, CTD-2566J3.2, UBR5, RP11-269G24.7, CTNNB1, SNRPGP4, NANOGP4, RP11-49K24.9, RP1-315G1.1, SSXP10, BNIP3P26, DICER1, PTCH2, MDN1, CCSER1, FAT4, HMGN1P12,
NOTCH2, AKAP13, PTTG1P1, ZNF415P1, MTND5P14, CTD-2381F24.1, TAS2R43, RP11-504G3.4, HMGB1P14, SMG1P1, CAPN13, RANBP2, RNF148, FGD4, SCML2P2, FRYL, RP11-407N17.3, RP11-201O14.1, BRCC3P1, RP11-258C19.4, RP4-814D15.1, ZBTB8OSP1, LRP1, USP17L2, NDUFAF4P4,
PSMD10P1, DOP1A, RP11-767L7.1, PPP1R12B, NBEAL1, MECOM, DMXL1, RP3-522J7.5, RP4-620E11.4, ATP8A2P2, ZNF354B, RP11-9E13.4, LIFR, HMGN1P2, RP11-272L13.4, SETD7, HMGB3P9, FNDC3B, DDX6, YBX1P3, ARHGAP5, FMN1, RNF213, MTRNR2L1, EGLN3P1,
C21orf140, RP11-603K19.1, DNAJC13, MED13L, RP11-974F13.5, LIPT1P1, FER1L4, CABIN1, POLHP1, DYNC1H1, ALMS1, FBN1, DENND4C, RPS15AP16, MARK2P8, ZFYVE9, PTGFRN, RP11-767L7.2, PDGFRB, TIGD1, RP11-665C16.1, RP5-1147A1.2, RP5-1073F15.1, LYST, SDHAP2,
FEZF2, CCND2, YBX1P4, AC009133.23, TRIP12, AP000769.1, COL12A1, CYBRD1, ABCC5, RP13-36G14.3, USP17L7, LPP, FAM86MP, JAK2, PICALM, AFF4, RP11-239C9.1, ZNF239, RP11-192M23.1, XRN1, RP5-916O11.3, SMCHD1, ATL3, EBAG9P1, TNKS2,
MUC5AC, GLUL, RP11-359B20.1, RP11-1J11.1, PHF3, H1-3, CYP2A7, NCOA2, RP11-927P21.8, ZDBF2, IL17REL, RP11-767N6.2, MTCYBP32, USP32, TPMTP2, STMN1P1, TC2N, PGAM1P7, FSBP, TMEM182, ZKSCAN7P1, FP325331.1, RGPD6, RP11-72K17.1, RP11-46A10.8

Transcription factor: ZBED6 (zinc finger BED-type containing 6)
